Organism: Homo sapiens
Source: TFLink, small- and large-scale evidence (part 4 of 5)

Targets, continued:
NAV1, TRAM2, PRXL2C, METTL6, PLPP1, TMEM71, CDH20, MNS1, PPP6C, CCNE2, TMEM128, PLCB4, HYI, SYT13, DYNLT3, CIDEB, EOGT, PDHX, TMEM222, ITCH, KIF4A, MFRP, PDIA4, PNRC2, ARHGEF40,
SOD3, USP8, PAX5, CREB3L3, EVI5L, NPR3, STMP1, DAG1, GDI1, AGXT, DEF6, GRB14, CLNS1A, USP18, HMGB3, MRFAP1, SLC39A10, PLAA, CLIC5, TTLL3, FICD, GTF3C3, RSPH4A, CASKIN2, DUOXA2,
ABAT, FXYD5, ORMDL2, RBM39, EIF3L, FERMT1, TCEAL1, RAB22A, CARD8, POLR2J3, MEIS2, CNOT12, UGT1A5, ZNF662, PTTG2, C1orf216, NAGS, SUCO, DRC5, GPR3, C1orf210, LIG3, CLEC16A, CCL2, HELZ,
DEAF1, RFXANK, MIXL1, PLEKHB2, ATXN3, PSMD11, ANO3, ARFGEF3, CENPN, LITAFD, PPIL6, TMEM176A, CEACAM21, ANKRD6, LBX1, PLK2, FUBP3, XDH, ZBED8, FKSG63, FOXP4, LIF, MOB3A, RARS1, SLC35B1,
TMEM9B, LYL1, MRRF, SIRPB2, HOXD3, BORCS7-ASMT, GBF1, ZNF32, STXBP6, USP10, RAP1B, SIX4, KCNB1, TEX19, IL17B, RNPC3, CAPS, CCDC62, RNF32, CYFIP1, ZNF513, RANBP6, DGUOK, SPTBN4, MYO5B,
PAGR1, METTL23, TGM6, IFT43, MYOM3, UFSP1, KCNC4, CST6, ZMAT3, GCSAML, ARL11, LOC102724560, ODAD4, MGAT5B, LEMD1, FBXW9, ZNF501, ZNF385B, SLC12A2, PTPN2, ZNF836, PRAF2, ADSS1, MLYCD, MTCL3,
CNTD1, SMARCC2, ZMAT5, C20orf96, GLDN, TYSND1, UTP15, LRIG3, ZNF761, MYL6B, SPX, RBMS1, S100A10, CCL8, MYO1G, DPCD, SGTA, DYNLL1, RASEF, SLC49A4, RANGRF, CMTM6, NUP133, APBB2, PDGFD,
ARID1A, PDGFC, RGS16, SORD, MIGA1, RHOBTB1, WDTC1, PDZD7, MESD, RPS6KA1, ANXA2R, PPP1CA, BLOC1S2, SLC38A6, C20orf144, MSRB2, CYP26C1, ADAMTS20, U2SURP, IDH3B, ADCY6, GLMN, DNAL1, CTNNBL1, FLT3LG,
ZNF280D, MAPKAP1, VEZT, C18orf21, RPAP3, POMT2, AP1M2, HEATR3, DNMT3B, ZNF112, PXK, MED4, CASP5, SYS1-DBNDD2, CD72, TENM3, FIZ1, SNAPIN, WDR62, MMP2, APP, ELAC1, PARP12, SFT2D3, CRADD,
MUC19, LPCAT1, CEP95, SLC9A3, SPATA22, TSHZ1, ZSCAN1, PPP1R36, MYO9A, ZNF502, EME2, THOC6, BMP8B, DUSP23, GBP3, DYRK1A, THBS4, GPD1L, ZHX2, ERCC2, RPA1, LTBP4, PPFIA1, KCNC1, NIFK,
MAGOHB, SDHA, BSG, CES4A, RGS6, SPATA24, COBL, ABLIM2, HSPA1B, AKAP7, FRMD3, SNAI2, CCDC122, LIMD2, VPS53, CYBC1, GLI2, OSER1, SNAI3, SLC25A13, PPP2R2D, DDX10, MCM3, CRLF3, CCDC102A,
HSD17B13, AIRE, ATIC, IGHV3-35, ANKRD44, RFC5, SNX31, NMI, PLEC, LRRCC1, EXOC3L2, IRAG1, PGF, S100A13, CRYAA, HYLS1, UMAD1, ASPG, SLC39A9, ALG6, GNPTG, XPO5, FEZF1, YTHDC2, MRPL47,
CHCHD7, EIF4G3, EVI2B, ALKBH3, YLPM1, ARK2N, SHANK1, TOP1MT, ELOVL3, EIF4A2, TYW5, OPRK1, SLC16A9, GRTP1, FYB2, KDM8, PRR7, PEX2, RAB27A, LAPTM5, PLCZ1, KCNA2, RMDN3, S100A9, MTERF4,
ABHD17B, STXBP4, CUEDC2, PNPLA8, PCGF2, EFCAB10, IL31RA, SHC2, SLC2A8, TADA2B, PCOLCE2, SLC25A38, TIMM50, ARFGEF2, SMTNL1, ALS2CL, TEX10, TRDJ1, CALCOCO2, CACNG8, ARPC4-TTLL3, LARS2, BEST2, P4HB, KRTAP5-10,
LXN, CCDC57, SEC61G, KLKB1, POGLUT1, RASSF10, DOT1L, KLHDC1, ME3, SAFB2, PDRG1, APOC3, GABRG2, SLC13A5, TRMT10A, AP4E1, BAG3, CAMK1D, SLC22A5, KMT2D, FUOM, TRIM17, ANKRD16, AGO1, NXF3,
PDCD10, SLC67A2, POLR2E, AKAP8, SHFL, SPAAR, ENOX1, OGA, PDCL, ZMIZ1, ZC3HC1, SH3BP1, OBSL1, IL17F, TRMT9B, CSTF3, RPL10, SLITRK5, ZNF224, SGSM3, TMEM233, NDUFA10, CYRIB, SKIC8, HEY1,
PTPN7, DEPDC1, ARSG, TINAGL1, SLC60A1, CAPN5, SEPTIN2, BCAP29, CA5B, SYCP3, FAM8A1, SKP2, LPAR1, GTSF1, COX20, TNRC18, COASY, KLHL33, OLFML3, BORCS7, DMKN, MYO1D, SEC23IP, SULT1A1, SDHB,
NR2C2AP, SSUH2, IKBKB, TTC34, KLHL38, CHP2, RFTN1, CRYAB, MDC1, OS9, GSPT2, TIMM8A, LGALS8, CST5, MICAL3, ZBBX, CTNNBIP1, BMAL2, PHPT1, P2RX5, SMPD4, RABEP1, PSMA2, PROCA1, ESRRB,
SIGLEC7, UNC79, TTC9B, WWOX, WDFY3, LGI4, ASNSD1, RASL10A, ZFP91, CTH, HBP1, ARHGEF7, STON2, CASD1, GBP2, MRPL40, FCSK, SAR1B, EMC1, TMEM37, MAU2, DHRS3, TLNRD1, GRIN2C, USP22,
CDC37L1, GLUL, HTR1B, GID8, CYB561D2, PLAGL1, C10orf55, H6PD, SLC5A12, CEND1, CLPTM1L, NRXN1, R3HCC1L, NID2, ZFAND2A, DNAJC30, RALGAPA1, MTHFD1L, SH2D4A, FAH, EPOP, CIBAR1, TSHZ2, ZNHIT3, C20orf204,
SLC30A9, HSPG2, TYW2, ZNF33A, ELOVL5, OSBP, ADORA2B, EOLA1, CORO7-PAM16, ILDR2, PTGS2, SHMT1, GATA3, CABCOCO1, SUV39H2, MON1B, MED24, ST7, MPG, IL18BP, ADGRF3, PLCL2, MUS81, ABL2, ZFPL1,
C2orf69, TMEM41A, COL8A2, STK11, CFP, CCDC80, ORC4, TSTD1, THTPA, ADAM12, HEBP2, P4HTM, PLA2G1B, HNF1B, ELP2, TCN2, OR51S1, FAM221A, ZSCAN16, CCT3, GRAMD1B, TIPARP, NAB2, DAND5, EXOC3L4,
MAPK7, SORL1, CDC42EP3, COMMD2, SUCLG2, CYLD, VDAC2, KTN1, RAB6A, LRRC27, GRIN1, MORN5, SMDT1, PNMA1, DUSP11, CBLB, TRPC6, PSKH1, ZNF383, EIF5A2, HIRA, WWP2, TMEM184A, PPAN, NPC1L1,
NRBP1, HERC6, STK31, DMD, C8orf44, CNGA4, GAB3, TEX264, ZNF431, RNF169, RMC1, PRPF31, UBAC2, NTPCR, NFX1, DMRTC2, DOK1, TMEM165, NOL8, SPRING, PIWIL1, SEL1L3, CSF2RB, CDC14A, RAB39A,
PRDM10, SFI1, MAP2K5, ZBTB49, PMAIP1, KIAA0586, MRM1, SNX4, LRPAP1, ATG4D, MRTFA, DLD, POFUT2, HOOK1, ELK4, FOXF1, ZNF875, ZNF91, CRACD, SPSB4, APOC1, TMCO6, NR3C1, RAD51, C1orf35,
TGFBR2, DOK4, TARBP2, ATP6V1H, HOXD10, PRDX2, DPH5, SLCO6A1, KCNK2, C5orf22, PROM2, CTBP1, MEPCE, TECPR1, GET4, SPTSSB, NUDT17, MTR, VPS4A, MYL9, ESPNL, C2orf72, DTNB, MEFV, SPTLC1,
ALG1L1P, NUP98, FREM3, SDCBP2, ACSS2, RIPK1, HYAL4, TET3, FOXJ2, PNPLA4, LY75, RNF122, RANBP17, PXDC1, SEPTIN10, ITGB7, ENPP5, FANCI, CHRNB1, ADGRL1, IFNGR1, ADGRG6, PABIR3, ETV3L, BBS4,
BBS10, UCHL5, UQCR11, RSKR, NUP188, AMPD2, FCN1, GRK4, DEFB1, ECH1, BNIP1, ABCA7, CATSPERE, CSNK1A1, C10orf62, IPO5, CST7, DHX33, PUM2, PLCG1, TP53INP1, RAP1A, ZBTB12, ANO4, ADH4,
DRAXIN, TSPAN9, PDHA1, TMEM200A, ANKRD10, SLC1A7, FBRSL1, PRKAG3, HADHA, RSPH1, PSMC2, COLGALT1, PSME1, ABCF3, DFFA, CRLS1, KIF20B, ANKRD46, ORC6, TIMM17A, CPSF4, SLC16A4, IFFO2, SERP2, NLRP3,
KAT7, GTPBP2, C1S, LAGE3, MGMT, MIPEP, ASNS, F13B, MMP9, GYG1, HSPA1L, ZNF432, ZNF180, YPEL4, PTF1A, HOOK3, CARD11, MYORG, TPX2, OST4, ATG7, BAZ1B, HMSD, NFS1, FAM135B,
CFAP43, INPP5J, KLF4, ZNF785, TIMM10B, TP53, PJVK, UNC5A, VPS39, SLU7, ZBTB48, COL22A1, LSS, LSAMP, STK40, DNAJC17, CSRP2, IL15RA, COLEC10, PIK3C2B, MAP7D3, PDE6D, GEMIN7, NCOA1, ITFG2,
ANKRD28, ALKBH6, RCAN3, CYP26A1, MATCAP2, TMEM64, KITLG, ZFAND2B, PPP2R3A, RFC3, GALNT9, SYF2, ADAMTS5, GOSR1, HMGN2, CELF5, MYCBPAP, TARS3, EML3, CASR, MCFD2, C16orf89, PPFIA2, LTBP3, TAF3,
SSC4D, NMBR, ATP13A3, MGME1, KIAA0232, NUF2, ALDH5A1, PAX8, ASB7, C3orf70, NOTO, CCDC152, USP53, TRMT2A, ZNF853, IDH3A, ADPRS, ELAPOR2, EPS8L2, TTC23L, CPAMD8, SNRPD1, CSNK1G1, PDP1, ATP7A,
RAP2C, THY1, LMCD1, BLCAP, ERI1, HDAC5, HOXB8, SYNGR3, ACP2, ATR, PLA2G4D, SLC4A11, CD19, ZFX, BTD, CUX1, CAVIN3, ITPRID1, HDAC4, HSD11B1, FAM149A, OXA1L, FBXO31, PCBP4, WIPI1,
FGFBP2, PLGRKT, NUDT1, EIF2AK1, MAPKAPK3, PRR5, L3MBTL1, TAGLN, TEX12, TRIM28, RAB11FIP2, EXOSC3, NUP205, RNASE11, PRIMA1, ALDH16A1, RBM6, ETV6, ULK4, MLLT6, TUBGCP3, ALKAL2, PPP1R8, CHRNA4, EARS2,
ADCY3, INAFM2, ANKRD27, SLC39A7, ANKLE2, MORN2, PNPLA7, PKD1, COMT, TM9SF1, TM7SF3, PADI4, C12orf60, ADAM33, ABCG4, AXDND1, CIMAP1D, PATL1, TNNI3K, GPR132, EAF2, BECN2, CAMSAP3, TRABD2A, TTC23,
SMC5, AAR2, POLN, PLD2, CLCN6, ABLIM3, CCDC38, DDX59, GABPB2, MRPL46, PRSS22, SUPT20H, COL4A2, PCGF5, DPM2, SPNS3, ENAH, MSLN, SGCE, RARG, HSD17B11, ZNF548, ARMH3, HCRTR1, CDH26,
EXOC6B, BSN, CILP2, MYD88, SMPD3, BAALC, CEACAM7, IKBKE, ST7L, SLC28A1, MYO18B, ADGRG7, SMO, SLC6A7, UBE2M, C1orf105, CGB5, PDGFB, GPAT4, CSF2RA, PARK7, RRM2B, GOLM1, TESMIN, CCR6,
TUT4, CDC42BPG, COPS4, CLCF1, DNAJC5G, TSPAN6, RBM27, RAD51B, CCNK, SLC51A, KDM2A, LIPC, HARS2, SNRPE, SPON2, POLR2B, RBSN, SERPINE2, NELFCD, KCTD18, FCGR3B, CLSTN2, RRP12, FRMD4A, ORM2,
KLLN, AZIN1, LSP1, LAD1, TM9SF2, ALKBH8, ALCAM, APOA4, CD24, CTXN1, CASZ1, HEATR5B, MASP1, OTULIN, RHEB, IFNL4, KICS2, RBBP8NL, CAMSAP2, ACADL, DLGAP4, MTF2, PCMT1, MT1A, GOLPH3,
SLFN11, NPPB, ADCYAP1R1, SRPK2, SCUBE3, WFDC2, MRPL12, AMOTL1, ZSCAN5C, ARF6, POU2AF1, OSBPL9, APPBP2, CIRSR, UPK3BL1, NACA2, NDUFS3, GPR35, ABCA3, NMNAT2, MYMK, HERPUD2, VIPAS39, IQCH, UPP2,
MOV10L1, PIP4P1, AP3B1, MOB1A, EOLA2, OPA1, NUP35, SIK2, SLC20A2, ZNF594, SYNCRIP, DCTD, DUS2, HSPB1, DMAC2L, SDF4, YARS1, GUSB, CREM, PLAAT5, CYSLTR2, ERGIC2, CWC22, SCAF1, SPCS2,
FEM1B, IER5L, SAYSD1, ATP23, ABI2, PRKCQ, DNM2, ZNF628, ARL6IP1, HTATSF1, GLUD1, PLEKHH1, ATG4A, HEMK2, CLASP2, GPR139, GPR107, ERCC1, THAP12, CDKL5, MYB, DAP, MEGF8, SEMA3C, CLRN1,
WNK1, MCOLN2, ELMO1, GCSH, DEMA1, PRR5L, TTC16, FGF14, STX1B, WDR18, TCL1A, IGSF9B, CWC25, DQX1, PPEF1, SPHKAP, PPM1A, UPF1, SALL1, LRRC8A, EDF1, DYNC2H1, RGS22, KRT86, CDKN2C,
TBC1D2B, METTL22, CENPH, PCP4, PHLDA3, RAB42, TSEN15, KMO, CITED2, ENG, SETD9, AGO4, RIMS1, EMB, SUN5, PHKA2, RAB21, NRROS, INSL6, TRAV1-2, UTS2B, KCTD14, GAD1, MAK16, CHDH,
TMEM114, CD300LD, TRIQK, MAB21L4, PSMB1, PARVA, SH2D6, MRPS18C, IK, BHLHA15, FZD7, TNRC6A, TNNT3, DRC12, STK26, TMUB2, PDF, BTBD19, UBXN10, TSC22D2, KRTAP3-1, TLCD1, MEP1B, NR1I3, RPS7,
MRPS34, USPL1, NBAS, TAFAZZIN, E4F1, DUOXA1, PALS1, BNIPL, ABHD3, RAB11FIP3, MRPL3, CDC5L, CHGB, TDRP, NEMF, DEPDC5, SLC60A2, CCDC146, TRBJ2-2, TRIM44, TSPOAP1, C19orf48P, NELFB, RAD23B, UBQLN4,
CD8B2, LIMS1, TXNL4A, SLC22A6, CYP46A1, LRRC31, PHF8, RAD9B, TDRD3, DVL3, SEPTIN4, CCL15, ALDH4A1, XPO4, C21orf58, NPRL3, SEC22A, TSPAN2, RAB41, MCTP1, GJB1, PPOX, PKDCC, ADAMTSL2, PRC1,
SPG21, GNG5, EVA1A, HROB, RPTOR, LRTM1, TRPS1, NHSL1, MALSU1, LIPA, DCK, IMMT, IL13RA1, VPS72, ZSCAN31, CKAP4, STK3, ZYG11B, ZNF709, NME4, CYP2A7, ATP6AP1, SUCLG1, LRCH1, SKA1,
GRPEL2, ICA1L, CCL4, TPP2, ZFYVE9, BORCS5, CRIP2, GPD1, UBR4, C2CD3, CEBPD, SCFD1, CDCA2, CDPF1, ALOX5AP, CSRP1, ZNF280C, F2R, PRNP, B3GALNT2, PSPC1, TAF15, ARL8B, SLC37A2, DDB2,
PSMG1, FAM229B, EID2B, SLC71A3P, CFAP52, LY86, PRG4, KCNMB4, PIGZ, ESPN, CNRIP1, CCDC163, PIGH, SUN3, AP3D1, ZDHHC3, LAMA4, CDC27, CYP3A5, NDUFS5, STAC3, PRELID3A, UGT2B7, PTRH1, RPS21,
NTSR2, CYP26B1, COA7, TOP2A, ST3GAL4, KRTAP10-6, MFAP3L, PACRG, SYNGR4, SLC19A1, RBM20, RAB13, SLC17A7, RHBDL2, ELMOD2, RSAD2, MRPL36, SLC46A2, RNF220, C11orf86, RPS6KA5, ISLR, GRHL1, PRSS50, FDPS,
NSUN2, TOR1AIP2, GSTK1, NR2F6, SRP19, STARD7, USF3, GID4, MORN1, PUS1, NOC2L, DIS3, CUEDC1, IRF2, UBE4B, SMIM20, ZBTB7C, SMCO4, CA2, PACC1, PCDHGA8, RRP36, ACCS, GPATCH8, TMEM68,
GFOD2, PPP4R1, CHAMP1, EMC9, MRPS35, SLC16A3, CAMP, GALNS, ZBTB16, SLAIN2, PSAP, SLC35E2A, BBIP1, ALPL, ZNF433, SLC47A1, FBN3, RAB29, PDCD1, ATP6V0E2, NCMAP, PBX1, ZNF562, CEP126, SNRNP25,
CYP2C8, ZNF177, BHLHA9, GARNL3, GUCY2D, RHOG, NDUFB4, G6PC3, INS-IGF2, RIPOR2, PSMC3IP, TMPRSS3, TRIM31, SLC27A2, ZNF674, CCDC88B, LHX8, ATP5F1A, GRK3, CPEB3, ABHD6, CAMK2D, TMEM79, SPAM1, MAST3,
LTC4S, ROM1, CERK, LSM7, SPOUT1, CTNNA1, HYAL2, C6orf141, CLDN15, PEX12, CLDN19, ADAMDEC1, ADAM28, RBM26, TOMM40L, VEGFB, CRISP2, REC8, MMD, COL28A1, ADARB1, CFB, NOL6, CCDC171, ATP6V1C1,
CPNE2, C17orf75, CCDC33, ADH6, IER3, PM20D1, DTD2, ZNF253, DNAJC4, PODXL, ZNF692, SLX4, IKBKG, ESS2, LCMT2, COX4I2, AP3S2, SNX7, ATRN, CHKA, TUNAR, GMEB2, TTC17, TXNDC16, CIB1,
TAF5L, XKR9, SPRY1, PRKRA, SMKR1, NRG2, FBLN5, HCFC1R1, RHOQ, RGS9, POLR3A, FAM217B, NEIL3, MPHOSPH10, MCRS1, PDGFA, DAZAP1, FKBP8, UBR5, CH25H, EGR2, WDR4, SCOC, FGF1, SRD5A3,
TMPRSS4, GDNF, ZNF613, QPCTL, SEC14L2, HRH1, TMEM80, ASAP3, KCNAB1, MIOX, GOLGA5, RALGPS2, BKGD, PARPBP, SAE1, ANKRD9, PLIN2, PPP6R1, NABP2, FERMT3, SACK1C, NBPF19, ZNF708, MTARC1, BTBD8,
MKNK2, PFKM, PMP22, CGB3, TAF6, SLC34A1, UQCC6, TNFAIP8, CTSV, F2RL3, DTX4, ARMC9, PHYH, CALN1, TMEM215, SCYL1, NPW, CD163, PRKCA, ZNF232, RPL26L1, WAS, PDCD7, ZC3H10, ABI3BP,
SNU13, SRRD, THOC5, TMOD3, ARHGEF16, RAP2B, OPA3, APBA2, TREM1, MAN1A1, KLHL32, GARIN2, GRIP2, SFT2D1, ANKRD13C, FILIP1L, FGG, SERPINB5, ZC3H12C, NUTF2, ZMYND19, ZNF496, LONRF3, PBXIP1, FAIM2,
PLCB3, SLC35B2, SLC12A4, DENND5B, RDH11, MT-ND2, HSD17B14, RHOF, NDUFA7, CTC1, SLC24A4, RALGAPA2, LRFN2, NCOA5, H2BC18, TNN, TSPYL2, AMER1, VPS35L, FUT7, DCAF6, BPIFB2, INPP5B, GPX2, SERPINF1,
FHIP2A, MFGE8, ING5, BMI1, ZFP2, VPS52, EXOC6, TXNDC17, PRRT4, INTS14, UNC45A, ZNF701, NDUFAF2, TLE2, SYT16, NCBP2L, PKN3, DHRS2, ZNF524, ZNF786, PDCD5, BAIAP2L1, ETV4, MNX1, PRMT3,
GPAM, POLR3B, FOXJ3, SLCO5A1, CHRNA1, PGAP4, ZSWIM1, COL27A1, SLC33A2, PKMYT1, GDF9, BRCC3, ANGPTL3, SLC22A1, SLC35A2, MCC, LIN7C, MTFP1, NUP62CL, ZPBP2, DMTF1, TMEM259, ERGIC3, CUTC, LAPTM4B,
RHOD, ZNF76, CSF3R, PODNL1, RSPO2, ABHD5, NAGLU, TOB2, ARHGEF39, ZSCAN20, YDJC, ANKS1A, EVPLL, NHLRC2, LCP1, ARIH2, BRF2, SMS, TMTC1, KCNIP2, TCIRG1, FDXR, DDX49, SETDB2, ZNF22,
TMEM238L, AIMP1, GIPC3, SERPINA5, MLX, WDR27, CISD2, TMEM234, PRKAR2A, MTCH2, CEP120, C13orf46, CHMP4C, UBL7, BMP6, TTC22, LRIG1, MCMBP, RNF217, GPA33, ITPRIPL1, ADCY10, CD58, HOXD11, COG2,
TTC39C, PWP1, SAXO2, CTIF, GNS, ECHDC2, ASB13, DHRS11, PDXP, STK33, ZNF544, BRD9, MCL1, DUSP16, SLC3A1, DDB1, TWF1, DLG5, PDE10A, HMX2, ACYP1, BICD2, SCML2, GART, ZFR2,
ZFP1, SNX21, BUB1, TIMM44, GABARAPL2, OR2F1, PIK3CA, MPC2, E2F2, IGHJ5, ARHGAP11B, MRPS31, KIDINS220, DMRTB1, DHRS4L2, SEC62, IRF8, XRCC4, LY6G5C, ZNF12, CETN1, TREML4, HABP2, BNIP3L, WNT8B,
GEMIN2, TST, FAM114A2, ARFRP1, PLCB1, POLM, TMPO, MROH1, MDP1, SLCO2A1, CIB2, ARCN1, TAF13, NUGGC, RHOT1, BASP1, ZFP30, CCR10, ROGDI, MAOA, MLC1, ACSM1, ZRANB3, WASHC4, KIAA2013,
DRC7, FAM9B, RPL36AL, MSR1, SFTPB, EIF3D, MUL1, CNTNAP2, C11orf21, RNF207, ANGEL1, CRB2, CYSLTR1, CCT5, MRPS24, MAT2A, PITX2, NSUN3, QTMAN, C6orf62, NACA, LRRFIP2, NSUN5, PPFIBP2, LHFPL2,
ELANE, RAB2A, KRT80, CBLN2, SP100, NFE2L2, NAIF1, ZNF277, PDE1C, ATP6V1E2, CETN3, L3MBTL4, DBNDD2, ABCA1, GSTA2, ATP13A4, NSMF, GCGR, SLITRK6, IGHE, TVP23A, STAT3, NIPA2, UBE2V1, DNAL4,
RIT1, ENTPD2, CCL5, ANGPTL1, RSRP1, CIB3, HPS3, PABPN1, SKIC2, RHBDF1, DUSP3, TRGJP1, RFPL1, MRPL4, CELSR2, CD79A, CHMP7, ARAP2, SELPLG, STYK1, DYNC1LI1, SLC38A7, DNAJB6, BARD1, RRP9,
ATOH1, VPREB1, SH3GL3, ARHGAP35, FAM110B, MRPL13, LILRA2, PTPN23, NOG, CDKN1B, CFAP97, CACNA1E, HPSE, SMIM29, TRAPPC4, PAK5, TOMM70, IFT122, DEF8, KRTAP2-4, ACLY, ZW10, ASGR2, COX18, NFE2L3,
RAI1, YWHAG, GNG10, HYPK, ZBTB38, SLC39A12, AKR1B10, UNC13D, GPR108, GATAD2B, CFAP57, BYSL, CBX4, TMEM154, ACP7, CNOT11, EZR, VCPKMT, GPC1, TECPR2, KIAA0825, HACE1, ANKRD23, HDGF, TKT,
SLC35F6, KCTD7, RSPH9, APBA3, RPL21, GSTCD, MRPL49, PERCC1, NCSTN, APH1B, SUPV3L1, PCYT1A, HES2, PCNT, ZGPAT, ZFAT, SIM1, ITIH1, EIF2D, ZWINT, PINK1, NANOS3, SNRPF, DAP3, TMEM91,
CEMP1, SURF4, ALG9, ANXA8, CRYBA2, TERB1, CMTM1, TRIP13, IL1A, TNFRSF11A, EGLN2, TTYH2, KMT5B, CDK2AP1, HDAC1, CCDC149, ORMDL1, PHF13, OPRM1, RGCC, NME3, OXTR, PIK3R4, CCDC61, MRPL48,
CAGE1, SSR1, SLC52A3, DIRAS2, WDR44, SDF2, CIAO3, MET, HAO1, ANKDD1B, GPR87, RASSF2, SYNJ2, STAG2, PCBD1, GMFB, PECR, PPP2R2A, BACE2, TMEM170B, TRIB3, MCM4, RTN2, INIP, ANKRD42,
TDRD9, BCLAF1, CD70, RREB1, INTS2, ATAD2B, PBX4, POP5, BLOC1S3, RPL3, CYP4F11, TBX2, ADH1A, PHF7, EEF1E1, NDUFB8, NALF1, TP53RK, CDH17, MRAP, ZNF534, ZDHHC2, ZGLP1, HARS1, TMEM51,
ACTR3, CRTAC1, TARBP1, NDUFV3, ADAMTS8, REEP2, TRGV5, DPEP2, MOK, HESX1, HIF3A, LRRC25, TRAC, PPM1D, TCTN3, FUNDC1, SMAD7, BAK1, CLPSL2, PGD, FUT1, ITGA5, CAMK4, MLKL, FKBP9,
FLNB, GAMT, IL18R1, MBTPS1, H2AC7, ALX1, HRCT1, ACTR10, LAMTOR2, DMXL2, SEMA3F, UBQLN2, ABHD12, RDH12, PNMA8A, CLDND1, NCKIPSD, PMM1, ARSI, NHLRC4, TIGD4, CAMK1, THSD1, TMEM100, ETV2,
FBXW5, GPR146, C15orf61, FOSL2, KLHDC3, GMNN, ILK, FAHD1, WDR35, CABP4, PAPSS1, SH3D19, EXOG, DAZAP2, PIM3, APOOL, TSTD2, IDO2, CES3, TBC1D32, EPHA7, DEFB132, NECTIN2, CAPRIN2, TTF2,
IL1RN, PIH1D1, PLBD1, IGLV3-22, HEMK1, DIO2, PIKFYVE, MESP1, KCTD9, TPT1, PWWP3A, DCAF12, PTPN4, ZNF804A, RPS24, EXOSC10, TUBB2B, FAM120A2P, TMEM139, ULK3, POLR3G, MECOM, AURKB, AAMP, STARD9,
TVP23B, RNF167, SLK, KRTAP12-3, RALY, IL17REL, PLG, DNAH17, ISG20L2, CHST9, GMPR2, SNED1, GPM6A, NEMP2, RNF150, PON3, GGCX, STMN3, P2RY6, ADAT3, APOM, GJB6, ZNF225, SPAG9, RNF19B,
BCL2L14, MYRF, PRDM11, RTN4R, ASXL2, MX1, CCDC71, TLE1, ADAMTS6, HIF1A, NEK10, ACRBP, MBD4, L3MBTL2, SBF2, COX11, RNF144B, INSYN1, SRM, CDCA8, HOXC6, KCNK6, DNAJC27, PHKA1, SRSF4,
ATP6AP2, NAT2, CHIC2, RAB11B, INTS13, SEMA6C, FOXK2, CPLANE2, RIPOR1, ZBTB1, KCTD11, SNX1, LMBRD2, CFLAR, CLPB, DMRT2, TRH, TEX261, UBASH3B, OLFM3, RASSF4, FAM124A, FAM161B, MDK, ANKRD40,
CHAF1B, H2BC9, MUC4, TMEM269, ECD, SIGLECL1, B4GALT4, HNRNPUL2, TMEM231, TMEM130, CSNK1G3, CANX, CLK1, NRXN3, BICDL1, RAET1G, AIRIM, ZBTB2, LDHD, RASA3, VBP1, NR6A1, UBAC1, GUCA2B, METTL2A,
SLC25A52, HGD, CFAP161, TENT4B, TNP2, KIF14, RRAGA, TNK1, POU2F3, SLC6A16, GFI1B, GCDH, TBK1, ZER1, FAF1, CCDC142, FARP1, CCSER1, ZFAND4, TBC1D15, TBCE, FLNA, SP5, ARL4C, MPP7,
CCL27, AADAT, PPP1R1C, H2AC4, HSPB7, BAIAP3, DDX50, CLDN11, PKD1L2, BEGAIN, FABP1, ENTPD5, PIGA, FYB1, PAN3, ABCG5, LILRA1, PRR19, FXYD2, COL4A3, KDM6A, TUBE1, OSGIN2, CCDC144NL, NPC2,
PPP4R3B, RNF6, KLHL14, ITPR2, ZBTB37, HORMAD2, SIGLEC12, MAP3K1, UBE2F, PDZRN4, FLRT3, KCTD21, MOGS, TTC21A, GCNT3, SNRPA, RNF14, PSMB8, CEACAM4, PRH1, SNX27, CHST5, ACTL6A, DCAF13, RAB3IL1,
WNT11, P4HA2, GNPDA2, FIP1L1, SLC22A8, RFNG, TK2, APOBR, HLA-DQA1, C8B, M6PR, RASSF3, RBM45, EVPL, KCNJ11, S100A8, CCDC28B, SPEG, EIF3F, UBE2D4, DAPK2, NAAA, OTUD1, FIBCD1, ZNF274,
DLG1, NIF3L1, TSPAN18, DGKA, FSD2, AGTR1, KAZN, SDC2, ANAPC4, FIRRM, ECE2, PSEN1, APPL2, CFAP44, IGHG4, FPR1, UBE2J2, CFAP251, RUNDC3B, CTPS2, PRR25, NRG4, COL9A2, DCUN1D2, LAS1L,
TNNC2, SERPINA1, ASXL3, CDIP1, PPP2CB, LYAR, NSD2, GPRC6A, NUS1, FJX1, B4GALT2, ITGA3, AR, BROX, PDLIM5, CCM2L, KRABD4, NOP9, USH1G, THAP4, EXOC4, WFS1, HSPD1, TUBA4A, BTBD10,
NKAPL, ADIPOR1, CD99, PAQR4, PPP2R2B, PROC, TRMT61A, SYTL4, RNF141, EML1, OBSCN, PATJ, RNF115, PHAF1, GNAT1, WHRN, DNAAF9, EIF4EBP1, MRPL28, RNF212B, TOMM20, CTSF, DLGAP1, POP4, GPD2,
ARF4, PFKFB3, ZNF462, BTC, AGFG2, GTPBP4, ATXN7L3B, ATP10D, RAD21, SUFU, FAM171A1, PLCH2, BORCS8, TRBV9, PHF12, HERC5, DDX41, TLK2, PHF20, CCNT1, ARL15, CNOT9, KLF11, REX1BD, CLCN2,
NUPR2, SLC44A1, RHBDD1, MCM3AP, CAVIN2, CASP6, USP24, ICAM5, TRABD, PSME3IP1, TOMM7, CYP19A1, ZNF782, DDX6, MARCHF1, RPS6KA3, SLC19A3, TIMCC, CXCL2, SART1, CCDC112, MRTO4, NAE1, L3HYPDH, EIF4G2,
SMAD1, RFLNA, DNMBP, ROCK2, VRK2, SF1, LSM14B, PMEL, HCST, RPH3A, FAM89B, C9orf43, TGFBI, CIROZ, HEPACAM, GIMAP1-GIMAP5, RECQL5, PHGR1, CHRNA2, ARHGAP29, CNP, UQCC3, RPL12, ZNF503, MUC16,
ZNF577, CCL19, ANK3, GTF2H1, SMIM28, CCDC15, COL6A2, DNAH9, VCF1, TIE1, DNASE1L2, LRRC47, RPL18A, ENOX2, ZDHHC21, TNNT1, ZSCAN26, SIRT1, FRYL, PAN2, ARHGAP5, ARID5A, EPHA5, FBN2, COL24A1,
ANGPTL4, AIPL1, RASGRP3, NEDD8, OXER1, EP400P1, KCNJ6, PSMB3, ZFTA, ZNF133, DIP2B, RYR3, SEMA4B, HOPX, SARS2, SLC30A10, SAV1, ACY3, GALK2, LMNTD1, RMND5B, HS3ST1, JAK3, PUDP, FNDC8,
CCDC78, TPST1, CRB1, HS6ST3, PZP, CACNA1G, TMEM212, TAB1, ARHGEF1, ST3GAL3, TMEM184C, PLA2G4B, HSPE1-MOB4, TTI1, IVD, TRIM29, RPS6KA2, SOBP, CCL17, PCSK1N, ZEB2, DOK3, RHBDD3, EXD2, INPP5E,
C1orf74, CNIH3, CCL3L1, GPATCH4, EIF3K, DNAJA4, SART3, ARRB2, ABCB4, CCL15-CCL14, NICOL1, TCTN2, LRRC3, RPUSD3, MST1, GTF2F2, PTTG1IP, GEN1, CIAO2A, PYCARD, POR, ERP44, VCP, YAP1, ANGPTL8,
APOL1, PIGS, TRBV19, KHDRBS3, RNF121, CEP89, TUSC2, AEN, RAB7B, MTTP, DNAJC14, LATS2, NDUFV2, SACK1A, BARHL1, TSR1, MEIG1, CMTR1, CERKL, C1orf159, MRPS10, MIP, CERS5, EPM2A, NT5C,
ATXN7, LEO1, ZNF460, CATSPERD, FBXL2, FGB, HDDC2, TPRKB, RHOU, TMOD1, SLC39A14, TEKT2, PAX4, GPNMB, ZNF778, PHLPP2, GSTA4, METTL15, PCK1, ZRSR2, PTCH2, YES1, AUNIP, TMEM204, MAP1LC3B,
CCT8, DHRS7, ZNF45, OLR1, TBX18, ADCY8, HES1, POMP, USP42, HSPA4, TMEM178B, RPP40, EIF2B5, LPIN3, MLXIPL, ADI1, OBI1, SLC30A8, BDP1, POLR2G, SSR3, MYO7A, AGO3, HARBI1, C1orf167,
RAB18, MAPK9, LSM5, SOD2, PPIE, ALG10B, EXTL3, GINM1, KMT2E, WDPCP, FAM3D, GALNT14, MARK1, JTB, HNRNPM, SEL1L2, ZSCAN9, ZNF706, BCL2L1, TRPM3, LMO2, AK7, MYO1A, CDA, RCSD1,
SYCP2, TMEM26, RAB2B, MRPS11, GPR84, GHDC, MROH7, ZNF644, ADRA2C, CYSRT1, AMDHD1, SRRM5, MTA1, NCOA4, CCDC17, PRDX1, ST6GALNAC6, GAL, NANOG, RWDD2A, LRRC4, LDB1, RRAGB, FBXL8, CCDC60,
CEP57L1, SYTL1, TRAJ23, MFF, AP3M2, ISCA1, CASKIN1, FBL, SULT1B1, NDNF, HERC3, PTGER4, IRAG2, SDHD, RIOK3, KBTBD6, FAM120C, PRXL2A, JMJD7, SNRPN, TERF1, PDIA5, CD37, KGD4, UNC5D,
BLOC1S1, CHST11, MPND, HPS6, PRSS55, INTS4, MYO3A, MGAT4A, LTF, ZNF765, CEP152, STON1, AKAP3, LHCGR, SH2D3C, LMF1, ZNF385C, ARHGEF6, SCAI, TRAJ11, PALB2, KAT2A, CIC, ZFP91-CNTF, TUBB3,
IQGAP1, PDPK1, MDN1, PPRC1, KMT5A, MS4A14, DLL1, SLC25A6, SLC52A2, C11orf96, HIVEP1, KIAA1671, PALM, UROC1, GRAMD1A, RNF186, CRTC3, RANGAP1, MKKS, STIL, INO80C, WNK4, PLA2G6, CMTM7, SLC25A44,
CBFB, RHPN1, POPDC3, PMS1, HOGA1, PCSK7, VPS26A, OLIG1, NPY2R, TGFB1, DHDDS, MRPL45, GALM, ADRA2A, CALB1, CHN2, FAM117B, SHLD3, ANKIB1, SLC27A3, LCN9, DNAJC3, TMEM242, BEX4, ZNF420,
CCS, RNF4, GRK6, IDH2, TMEM92, WWTR1, BRINP3, CLSTN3, FTO, AGPAT3, SYT12, ENPP6, SDCBP, MXD1, KIAA0513, TNIP2, ENTREP3, ATP5MJ, KDM3B, GNL2, ATP6V1C2, SLC44A4, ZPLD1, MEIOB, TBXA2R,
TRGV8, TMCC1, CIROP, MICALL1, FMC1, ATRIP, PSMG2, SMAP2, FTH1, TNS1, PRR35, ZNF609, MOCS1, CPNE1, EIF5A, SLC38A10, RPS15A, ARHGAP22, FHIP2B, ACMSD, SFMBT1, S100A14, CIAO2B, LAMTOR4, SLC30A1,
FKBP1B, PKP1, STX1A, EFTUD2, TAF4, GALNT2, CAPN11, TMEM38B, RNF5, LGR6, OPCML, HELZ2, C2CD5, TBX19, GALT, WDR53, RNASE8, PCSK4, ADCY9, AP2A1, CCKBR, LMF2, CCDC196, MMP20, ESRP1,
HECTD1, TSHZ3, SNAP91, ARL5A, RETREG3, FASTKD5, CPT1B, DNMT1, MEMO1, ETV5, CT45A1, TANGO6, CAP2, ZPBP, NASP, TDRD10, ARSA, MCU, ARF5, UBE3B, SLC33A1, MST1R, RFX3, WASF1, PVALB,
WNT5A, CCNH, STRIP1, NUDT22, RNF151, RNASEH2A, ZNF843, TRPC4AP, FPR2, PPP1R14A, KIF12, DIS3L2, PHF14, STOML2, TIA1, GPR135, RNASEH1, ZNF888, ZNF426, SLC6A20, SKA2, CLDN4, FGFR1OP2, VCAM1, OSTF1,
TTLL1, PLCH1, PPP2R3C, MOB1B, RP2, BPNT1, PAIP2, PRELID1, CTDP1, FGF8, DDX54, ANKS6, LYRM1, CHD5, ACER2, ZNF488, SLC6A4, ARL6IP6, FAM131A, CCDC42, GAST, GDPD3, GSDMD, SLC25A40, TRIM34,
PHB2, KIF3C, PRKAR1B, RBKS, SLC16A5, PRPF3, RXYLT1, PSMA3, ITGB1, CMTM4, ZCCHC9, USP31, NCOA2, SOCS1, ANKMY1, RGS11, TMEM105, RPRM, TSPAN3, SLC68A1, MAST2, GAA, KLF7, ALYREF, NFIX,
CACNA1B, FARSA, GDAP2, CPT1C, PTPRE, ZNF814, OGFR, NOL3, PRR13, PGBD5, CHTF8, LCE3A, CAMK2A, CASC3, PLIN4, GPR37, MC1R, TNNT2, BDH2, PRR14, SDCCAG8, SOX6, CLIC4, CRYBG1, TOP3A,
EIF1, ANKRD40CL, GNB1, UBP1, CASTOR3P, ARMC10, CPLX2, SSU72, CENPC, FAM13C, ABCG8, SLC6A9, ZNF205, H1-0, LRRC52, EBPL, EEF2K, PARVB, RNASE4, PTTG1, C2orf92, CLCN1, ZDHHC11, CNBP, VARS1,
BRK1, FSCN3, CCDC116, CFAP61, ZNF79, KALRN, MARCOL, GSK3B, FCAR, UTP4, LETM1, HSDL2, GABPA, CNPPD1, NR0B2, PGAP2, PSRC1, CHST15, TRAIP, NME7, USH1C, FMNL1, HK1, ZZZ3, WDR11,
PLEKHA4, SLC45A4, CDH13, GLS, C4orf51, MTFR1, CA5A, PNMA5, CCDC39, SPINT1, EPG5, IL10RA, ATF3, TBC1D22A, GLA, CREBL2, TTBK1, SPAG8, NSD3, C14orf119, PEX3, RAB44, IGHG2, RNF112, PIP4P2,
MFAP3, RHOT2, TFAP4, KBTBD4, TMEM121, DCTN4, DNAI7, PSMA5, TLN1, DEDD, TRAV2, SNRNP40, SELENOP, PTDSS1, IGLV3-1, TMTC4, SASS6, HSDL1, SAT2, HMCN2, ETV3, PUS10, WDR81, PTPN18, NCAPG,
TRIP4, MYCL, MTARC2, TMEM169, SLC23A1, NAV3, PCP2, CCDC63, TMEM86B, ZNF417, JOSD1, NKIRAS1, DZIP3, SPRTN, MAP9, SLC25A15, TAF1A, PITPNB, MAL, RTRAF, LMNA, TNFRSF10D, FAM234A, TGOLN2, HINT1,
CRELD1, ZNF611, CXCL6, GRHL3, DPP10, SNRPD2, CHCT1, CD80, CFAP418, LCMT1, GRM7, SLC5A1, AHCTF1, DHFR, FADS1, PSMB5, MEA1, SON, CLTB, SLC37A1, MRPS30, COG1, RBM38, SPATA2, PRLR

Transcription factor: RXRA (retinoid X receptor alpha)
